Structure: gonadal somatic stem cell
Species: Drosophila melanogaster
Database: Alliance of Genome Resources curated wild-type expression
Description: Any somatic stem cell (FBbt:00007344) that is part of some gonad (FBbt:00004858).
Identifier: FBbt:00006010
Parent terms: is a somatic stem cell; part of gonad
Child terms with annotated genes: follicle stem cell (15); cyst progenitor cell (24)

Genes expressed here (4):
- dpp (decapentaplegic): (adult stage, RT-PCR) PMID:14973292
- esg (escargot): (embryonic stage 15, in situ reporter) PMID:15454263
- gbb (glass bottom boat): (adult stage, RT-PCR) PMID:14973292
- Ubx (Ultrabithorax): (embryonic stage 13, in situ reporter) PMID:15454263; (embryonic stage 13, in situ reporter) PMID:9056773; 4 more

Further genes annotated to more specific terms (34):
apt baz Capr cas chinmo Diap1 dlg1 dsx E(bx) eya Fas3 Inx2 Iswi l(2)gl Lam Lis-1 lola Madm Mgtor mys Notum Nup153 Nup98-96 ptc Ptp61F
scrib shv sli sov Stat92E stg tj zfh1 zfh2
